Organism: Rattus norvegicus
Source: Reactome, Enrichment Map gene sets
Note: members projected from human orthologs

Genes (20):
- Agrn (agrin)
- Dag1 (dystroglycan 1)
- Dmd (dystrophin)
- Drp2 (dystrophin related protein 2)
- Dtna (dystrobrevin, alpha)
- Dtnb (dystrobrevin, beta)
- Lama4 (laminin subunit alpha 4)
- Megf6 (multiple EGF-like-domains 6)
- Sgca (sarcoglycan, alpha)
- Sgcb (sarcoglycan, beta)
- Sgcd (sarcoglycan, delta)
- Sgce (sarcoglycan, epsilon)
- Sgcg (sarcoglycan, gamma)
- Sgcz (sarcoglycan zeta)
- Snta1 (syntrophin, alpha 1)
- Sntb1 (syntrophin, beta 1)
- Sntb2 (syntrophin, beta 2)
- Sntg2 (syntrophin, gamma 2)
- Sspn (sarcospan)
- Utrn (utrophin)

Pathway: Formation of the dystrophin-glycoprotein complex (DGC)
Identifier: 10187227
